Organism: Homo sapiens
Source: Rat Genome Database disease ontology annotations
Evidence codes: EXP inferred from experiment; IAGP association of genotype and phenotype; ISS sequence or structural similarity

Genes annotated directly (1):
- HYAL1 (hyaluronidase 1): EXP from CTD; IAGP from ClinVar; IAGP from OMIM; 5 more

Disease: mucopolysaccharidosis IX
A mucopolysaccharidosis characterized by a deficiency in hyaluronidase.
Identifier: DOID:0050809
Synonyms: DEFICIENCY OF HYALURONOGLUCOSAMINIDASE; hyaluronidase deficiency; MPS9; MPS IX; mucopolysaccharidosis type IX
Parent terms: is a mucopolysaccharidosis
